Organism: Xenopus tropicalis
Source: Gene Ontology annotations
Aspect: biological process
Evidence codes: IBA biological aspect of ancestor

Genes annotated directly (1):
- slc27a4 (solute carrier family 27 member 4): involved in, IBA

GO term: medium-chain fatty acid transport
The directed movement of a medium-chain fatty acid into, out of or within a cell, or between cells, by means of some agent such as a transporter or pore. A medium-chain fatty acid has an aliphatic tail containing 6 to 12 carbons.
Identifier: GO:0001579
Parent terms: is a fatty acid transport
